# Sulpiride

Organism: Homo sapiens
Source: Enrichr library IDG Drug Targets 2022
Set type: protein targets of a drug or compound
Resource: https://drugcentral.org/

Genes (15):
- ADRA2A (adrenoceptor alpha 2A)
- CA1 (carbonic anhydrase 1)
- CA12 (carbonic anhydrase 12)
- CA2 (carbonic anhydrase 2)
- CA3 (carbonic anhydrase 3)
- CA5A (carbonic anhydrase 5A)
- CA5B (carbonic anhydrase 5B)
- CA6 (carbonic anhydrase 6)
- CA7 (carbonic anhydrase 7)
- CA9 (carbonic anhydrase 9)
- DRD1 (dopamine receptor D1)
- DRD2 (dopamine receptor D2)
- DRD3 (dopamine receptor D3)
- DRD4 (dopamine receptor D4)
- DRD5 (dopamine receptor D5)
